PMC4147899-supp Btu446 Schacht Supplementary Material Revised final.pdf-8-STAT1 STAT1
Homo sapiens, Enrichr library Rummagene transcription factors

Study: PMC4147899
Set type: gene sets mined from supplementary tables of open-access papers
Resource: https://rummagene.com/

Genes (43):
- AR (androgen receptor)
- BHLHE41 (basic helix-loop-helix family member e41)
- BMAL1 (basic helix-loop-helix ARNT like 1)
- CDX2 (caudal type homeobox 2)
- CLOCK (clock circadian regulator)
- CTNNB1 (catenin beta 1)
- DLX2 (distal-less homeobox 2)
- ELF3 (E74 like ETS transcription factor 3)
- ELF5 (E74 like ETS transcription factor 5)
- FOXA2 (forkhead box A2)
- FOXA3 (forkhead box A3)
- FOXO3 (forkhead box O3)
- HEY2 (hes related family bHLH transcription factor with YRPW motif 2)
- HNF4A (hepatocyte nuclear factor 4 alpha)
- HSF1 (heat shock transcription factor 1)
- IRF1 (interferon regulatory factor 1)
- IRF4 (interferon regulatory factor 4)
- JUND (JunD proto-oncogene, AP-1 transcription factor subunit)
- KLF15 (KLF transcription factor 15)
- LEF1 (lymphoid enhancer binding factor 1)
- MAFB (MAF bZIP transcription factor B)
- MEF2A (myocyte enhancer factor 2A)
- MEN1 (menin 1)
- MYCN (MYCN proto-oncogene, bHLH transcription factor)
- NFATC2 (nuclear factor of activated T cells 2)
- NFATC4 (nuclear factor of activated T cells 4)
- NFE2L2 (NFE2 like bZIP transcription factor 2)
- NFIL3 (nuclear factor, interleukin 3 regulated)
- NR0B1 (nuclear receptor subfamily 0 group B member 1)
- NR2F2 (nuclear receptor subfamily 2 group F member 2)
- PAX5 (paired box 5)
- PAX8 (paired box 8)
- POU3F3 (POU class 3 homeobox 3)
- PPARA (peroxisome proliferator activated receptor alpha)
- RARG (retinoic acid receptor gamma)
- SNAI2 (snail family transcriptional repressor 2)
- SOX6 (SRY-box transcription factor 6)
- SP3 (Sp3 transcription factor)
- SPI1 (Spi-1 proto-oncogene)
- TBX3 (T-box transcription factor 3)
- TCF7L1 (transcription factor 7 like 1)
- TEAD1 (TEA domain transcription factor 1)
- TFAP2A (transcription factor AP-2 alpha)
